Organism: Homo sapiens
Source: miEAA, GO Annotations indirect mature

microRNAs (436):
hsa-let-7a-5p, hsa-let-7b-5p, hsa-miR-1-3p, hsa-miR-101-3p, hsa-miR-106a-3p, hsa-miR-106a-5p, hsa-miR-106b-5p, hsa-miR-1183, hsa-miR-1200, hsa-miR-1224-3p, hsa-miR-1226-3p, hsa-miR-1229-3p, hsa-miR-1234-3p, hsa-miR-124-3p, hsa-miR-1245a, hsa-miR-1249-5p, hsa-miR-1253, hsa-miR-125a-5p, hsa-miR-125b-5p, hsa-miR-1260b, hsa-miR-1277-5p, hsa-miR-128-3p, hsa-miR-1295b-5p, hsa-miR-1304-3p, hsa-miR-1307-3p,
hsa-miR-130a-3p, hsa-miR-130b-3p, hsa-miR-130b-5p, hsa-miR-1321, hsa-miR-133a-3p, hsa-miR-135a-5p, hsa-miR-135b-5p, hsa-miR-137-3p, hsa-miR-139-3p, hsa-miR-140-5p, hsa-miR-141-3p, hsa-miR-144-3p, hsa-miR-144-5p, hsa-miR-145-5p, hsa-miR-1468-3p, hsa-miR-146a-5p, hsa-miR-148b-3p, hsa-miR-149-3p, hsa-miR-150-5p, hsa-miR-153-5p, hsa-miR-154-5p, hsa-miR-155-5p, hsa-miR-15a-5p, hsa-miR-15b-5p, hsa-miR-16-5p,
hsa-miR-17-5p, hsa-miR-181a-5p, hsa-miR-181b-5p, hsa-miR-181c-5p, hsa-miR-182-5p, hsa-miR-1825, hsa-miR-1827, hsa-miR-183-5p, hsa-miR-185-5p, hsa-miR-186-3p, hsa-miR-186-5p, hsa-miR-188-3p, hsa-miR-18a-5p, hsa-miR-190a-3p, hsa-miR-1910-3p, hsa-miR-1912-3p, hsa-miR-1915-3p, hsa-miR-193b-3p, hsa-miR-193b-5p, hsa-miR-195-5p, hsa-miR-196a-5p, hsa-miR-196b-5p, hsa-miR-199a-5p, hsa-miR-199b-5p, hsa-miR-19a-3p,
hsa-miR-19b-3p, hsa-miR-200a-3p, hsa-miR-200b-3p, hsa-miR-200c-3p, hsa-miR-202-3p, hsa-miR-203a-3p, hsa-miR-204-5p, hsa-miR-205-5p, hsa-miR-2054, hsa-miR-206, hsa-miR-208a-5p, hsa-miR-208b-5p, hsa-miR-20a-5p, hsa-miR-20b-5p, hsa-miR-2114-3p, hsa-miR-2115-3p, hsa-miR-218-5p, hsa-miR-219b-3p, hsa-miR-22-3p, hsa-miR-221-5p, hsa-miR-224-5p, hsa-miR-23a-3p, hsa-miR-24-3p, hsa-miR-2467-3p, hsa-miR-25-3p,
hsa-miR-2681-5p, hsa-miR-26a-5p, hsa-miR-26b-5p, hsa-miR-27a-3p, hsa-miR-27b-3p, hsa-miR-301a-3p, hsa-miR-301b-3p, hsa-miR-302a-3p, hsa-miR-302a-5p, hsa-miR-302b-3p, hsa-miR-302b-5p, hsa-miR-302c-3p, hsa-miR-302d-3p, hsa-miR-302d-5p, hsa-miR-302e, hsa-miR-302f, hsa-miR-3064-3p, hsa-miR-3074-5p, hsa-miR-31-5p, hsa-miR-3133, hsa-miR-3140-3p, hsa-miR-3144-5p, hsa-miR-3150b-3p, hsa-miR-3173-3p, hsa-miR-3175,
hsa-miR-3176, hsa-miR-3180-5p, hsa-miR-3185, hsa-miR-3189-5p, hsa-miR-3191-3p, hsa-miR-32-3p, hsa-miR-32-5p, hsa-miR-320a-3p, hsa-miR-320b, hsa-miR-320c, hsa-miR-320d, hsa-miR-331-3p, hsa-miR-331-5p, hsa-miR-338-3p, hsa-miR-34a-3p, hsa-miR-34a-5p, hsa-miR-34c-5p, hsa-miR-3609, hsa-miR-3613-3p, hsa-miR-3620-3p, hsa-miR-3622a-3p, hsa-miR-3622b-3p, hsa-miR-363-3p, hsa-miR-3661, hsa-miR-3666,
hsa-miR-367-3p, hsa-miR-3679-3p, hsa-miR-3680-3p, hsa-miR-3714, hsa-miR-371a-5p, hsa-miR-371b-5p, hsa-miR-372-3p, hsa-miR-372-5p, hsa-miR-373-3p, hsa-miR-373-5p, hsa-miR-375-3p, hsa-miR-378a-5p, hsa-miR-383-3p, hsa-miR-383-5p, hsa-miR-3922-3p, hsa-miR-3923, hsa-miR-3927-3p, hsa-miR-421, hsa-miR-424-5p, hsa-miR-425-3p, hsa-miR-4252, hsa-miR-4273, hsa-miR-4284, hsa-miR-429, hsa-miR-4292,
hsa-miR-4293, hsa-miR-4295, hsa-miR-4306, hsa-miR-4318, hsa-miR-4323, hsa-miR-4324, hsa-miR-4325, hsa-miR-4429, hsa-miR-4434, hsa-miR-4446-5p, hsa-miR-4468, hsa-miR-4474-3p, hsa-miR-448, hsa-miR-449a, hsa-miR-449b-5p, hsa-miR-450b-5p, hsa-miR-4510, hsa-miR-4511, hsa-miR-4516, hsa-miR-452-5p, hsa-miR-4520-2-3p, hsa-miR-4520-3p, hsa-miR-4528, hsa-miR-4529-3p, hsa-miR-4530,
hsa-miR-4531, hsa-miR-4537, hsa-miR-454-3p, hsa-miR-4638-5p, hsa-miR-4644, hsa-miR-4652-5p, hsa-miR-4659a-3p, hsa-miR-4659b-3p, hsa-miR-4667-5p, hsa-miR-4668-3p, hsa-miR-4668-5p, hsa-miR-4684-3p, hsa-miR-4693-5p, hsa-miR-4698, hsa-miR-4699-5p, hsa-miR-4700-5p, hsa-miR-4708-3p, hsa-miR-4715-3p, hsa-miR-4716-3p, hsa-miR-4720-3p, hsa-miR-4722-5p, hsa-miR-4723-5p, hsa-miR-4726-3p, hsa-miR-4728-3p, hsa-miR-4728-5p,
hsa-miR-4731-5p, hsa-miR-4739, hsa-miR-4742-5p, hsa-miR-4756-5p, hsa-miR-4757-5p, hsa-miR-4760-5p, hsa-miR-4768-3p, hsa-miR-4772-3p, hsa-miR-4772-5p, hsa-miR-4774-5p, hsa-miR-4783-5p, hsa-miR-4784, hsa-miR-4794, hsa-miR-4796-3p, hsa-miR-4799-5p, hsa-miR-4800-3p, hsa-miR-4802-3p, hsa-miR-483-3p, hsa-miR-488-3p, hsa-miR-489-3p, hsa-miR-490-3p, hsa-miR-497-5p, hsa-miR-5001-3p, hsa-miR-5003-3p, hsa-miR-500a-5p,
hsa-miR-501-5p, hsa-miR-5011-5p, hsa-miR-502-5p, hsa-miR-507, hsa-miR-512-3p, hsa-miR-513a-5p, hsa-miR-519a-3p, hsa-miR-519b-3p, hsa-miR-519c-3p, hsa-miR-519d-3p, hsa-miR-520a-3p, hsa-miR-520b-3p, hsa-miR-520c-3p, hsa-miR-520d-3p, hsa-miR-520e-3p, hsa-miR-520g-3p, hsa-miR-520h, hsa-miR-526b-3p, hsa-miR-526b-5p, hsa-miR-532-3p, hsa-miR-532-5p, hsa-miR-544b, hsa-miR-545-3p, hsa-miR-548aa, hsa-miR-548ac,
hsa-miR-548ah-5p, hsa-miR-548aj-5p, hsa-miR-548ao-5p, hsa-miR-548ap-3p, hsa-miR-548au-3p, hsa-miR-548aw, hsa-miR-548ax, hsa-miR-548az-5p, hsa-miR-548bb-3p, hsa-miR-548c-3p, hsa-miR-548d-3p, hsa-miR-548f-5p, hsa-miR-548g-5p, hsa-miR-548h-3p, hsa-miR-548t-3p, hsa-miR-548t-5p, hsa-miR-548x-5p, hsa-miR-548z, hsa-miR-551b-5p, hsa-miR-557, hsa-miR-5581-3p, hsa-miR-5582-3p, hsa-miR-5585-3p, hsa-miR-5589-3p, hsa-miR-5589-5p,
hsa-miR-561-3p, hsa-miR-564, hsa-miR-568, hsa-miR-5693, hsa-miR-5694, hsa-miR-5698, hsa-miR-5700, hsa-miR-5701, hsa-miR-5703, hsa-miR-574-3p, hsa-miR-574-5p, hsa-miR-582-5p, hsa-miR-603, hsa-miR-6072, hsa-miR-6076, hsa-miR-6077, hsa-miR-6127, hsa-miR-6129, hsa-miR-6130, hsa-miR-6133, hsa-miR-615-3p, hsa-miR-616-3p, hsa-miR-616-5p, hsa-miR-619-3p, hsa-miR-627-3p,
hsa-miR-631, hsa-miR-640, hsa-miR-6509-5p, hsa-miR-6511a-3p, hsa-miR-6511a-5p, hsa-miR-6511b-3p, hsa-miR-6511b-5p, hsa-miR-6512-3p, hsa-miR-6513-3p, hsa-miR-655-5p, hsa-miR-664a-5p, hsa-miR-665, hsa-miR-670-3p, hsa-miR-6715a-3p, hsa-miR-6715b-3p, hsa-miR-6720-5p, hsa-miR-6729-3p, hsa-miR-6731-3p, hsa-miR-6731-5p, hsa-miR-6739-3p, hsa-miR-6741-3p, hsa-miR-6744-3p, hsa-miR-6746-5p, hsa-miR-6757-3p, hsa-miR-6758-5p,
hsa-miR-6760-5p, hsa-miR-6761-5p, hsa-miR-6764-5p, hsa-miR-6765-3p, hsa-miR-6770-5p, hsa-miR-6771-5p, hsa-miR-6778-3p, hsa-miR-6784-3p, hsa-miR-6785-5p, hsa-miR-6790-3p, hsa-miR-6791-3p, hsa-miR-6791-5p, hsa-miR-6793-3p, hsa-miR-6794-5p, hsa-miR-6797-3p, hsa-miR-6797-5p, hsa-miR-6801-3p, hsa-miR-6808-5p, hsa-miR-6809-5p, hsa-miR-6810-3p, hsa-miR-6810-5p, hsa-miR-6811-5p, hsa-miR-6814-5p, hsa-miR-6815-3p, hsa-miR-6821-3p,
hsa-miR-6826-3p, hsa-miR-6826-5p, hsa-miR-6829-3p, hsa-miR-6831-5p, hsa-miR-6836-3p, hsa-miR-6838-5p, hsa-miR-6840-3p, hsa-miR-6849-3p, hsa-miR-6852-5p, hsa-miR-6856-5p, hsa-miR-6862-3p, hsa-miR-6865-3p, hsa-miR-6867-5p, hsa-miR-6870-3p, hsa-miR-6870-5p, hsa-miR-6873-5p, hsa-miR-6875-3p, hsa-miR-6878-3p, hsa-miR-6883-5p, hsa-miR-6890-3p, hsa-miR-6891-3p, hsa-miR-6891-5p, hsa-miR-6893-5p, hsa-miR-7-5p, hsa-miR-7107-5p,
hsa-miR-7111-5p, hsa-miR-7152-5p, hsa-miR-7156-5p, hsa-miR-744-3p, hsa-miR-744-5p, hsa-miR-765, hsa-miR-7703, hsa-miR-7850-5p, hsa-miR-7977, hsa-miR-8061, hsa-miR-8062, hsa-miR-8063, hsa-miR-8073, hsa-miR-8076, hsa-miR-8079, hsa-miR-8085, hsa-miR-8089, hsa-miR-8485, hsa-miR-888-5p, hsa-miR-889-5p, hsa-miR-891a-3p, hsa-miR-891a-5p, hsa-miR-891b, hsa-miR-892a, hsa-miR-892b,
hsa-miR-9-3p, hsa-miR-92a-3p, hsa-miR-92b-3p, hsa-miR-93-5p, hsa-miR-933, hsa-miR-940, hsa-miR-942-3p, hsa-miR-942-5p, hsa-miR-943, hsa-miR-944, hsa-miR-98-5p

microRNA set: atrioventricular canal development (GO:0036302)
